microRNA set: KIAA1919
Species: Homo sapiens
Database: miEAA, NPInter mature

microRNAs (15):
- hsa-miR-203a-3p
- hsa-miR-29b-2-5p
- hsa-miR-3143
- hsa-miR-32-3p
- hsa-miR-320a-3p
- hsa-miR-320b
- hsa-miR-320c
- hsa-miR-320d
- hsa-miR-374a-3p
- hsa-miR-380-3p
- hsa-miR-4325
- hsa-miR-489-3p
- hsa-miR-548l
- hsa-miR-579-3p
- hsa-miR-9-3p
